Organism: Xenopus tropicalis
Source: Gene Ontology annotations
Aspect: cellular component
Evidence codes: IEA electronic annotation

Genes annotated directly (2):
- polr3c: part of, IEA
- polr3h: part of, IEA

Further genes annotated to more specific terms (76):
ccnh, cdc73, cdk7, crcp, ctr9, ercc3, gtf2a1, gtf2a1l, gtf2a2, gtf2e1, gtf2e1.2, gtf2e2, gtf2f1, gtf2f2, gtf2h1, gtf2h2, gtf2h3, gtf2h4, gtf2h5, leo1, LOC493382, mmd, mnat1, nedd4, paf1,
pola1, pola2, polr1a, polr1b, polr1c, polr1e, polr2a, polr2b, polr2c, polr2d, polr2e, polr2f, polr2g, polr2h, polr2i, polr2j, polr2k, polr2l, polr2l.2, polr2m, polr3a, polr3b, polr3d, polr3e, polr3e.2,
polr3f, polr3g, polr3gl, polr3k, prim1, prim2, rtf1, sirt5, skic8, taf1, taf10, taf11, taf12, taf13, taf2, taf3, taf4, taf4b, taf5, taf5l, taf6, taf6l, taf7L, taf8, taf9b,
tbp

GO term: DNA-directed RNA polymerase complex
A protein complex that possesses DNA-directed RNA polymerase activity.
Identifier: GO:0000428
Parent terms: is a RNA polymerase complex
Child terms with annotated genes: RNA polymerase III complex (19); RNA polymerase I complex (10); mitochondrial DNA-directed RNA polymerase complex (1); nuclear DNA-directed RNA polymerase complex (59)
